# beta1-adrenergic receptor activity

Organism: Canis lupus familiaris
Source: Gene Ontology annotations
Aspect: molecular function
Evidence codes: IBA biological aspect of ancestor; IEA electronic annotation; ISS sequence or structural similarity

Combining with epinephrine or norepinephrine to initiate a change in cell activity via activation of a G protein, with pharmacological characteristics of beta1-adrenergic receptors.

Genes annotated directly (1):
- ADRB1 (adrenoceptor beta 1): enables, IEA; ISS; IBA

Identifier: GO:0004940
Synonyms: beta1 adrenoceptor
Parent terms: is a beta-adrenergic receptor activity
